microRNA set: SNAP25
Species: Homo sapiens
Database: miEAA, NPInter mature

microRNAs (214):
hsa-miR-582-3p hsa-miR-561-3p hsa-miR-140-3p hsa-miR-106a-3p hsa-miR-520d-3p hsa-miR-579-3p hsa-miR-374b-3p hsa-miR-411-3p hsa-miR-513a-3p hsa-miR-599 hsa-miR-765 hsa-miR-3125 hsa-miR-103b hsa-miR-526b-3p hsa-miR-151a-3p hsa-miR-300 hsa-miR-129-2-3p hsa-miR-600 hsa-miR-196b-3p hsa-miR-126-3p hsa-miR-4275 hsa-miR-337-3p hsa-miR-371a-3p hsa-miR-4303 hsa-miR-494-3p
hsa-miR-155-3p hsa-miR-488-3p hsa-miR-147a hsa-miR-3145-3p hsa-miR-15b-3p hsa-miR-224-3p hsa-miR-342-3p hsa-miR-16-1-3p hsa-miR-23b-3p hsa-miR-4295 hsa-miR-429 hsa-miR-221-3p hsa-miR-122-3p hsa-miR-545-3p hsa-miR-200b-3p hsa-miR-4328 hsa-miR-340-3p hsa-miR-603 hsa-miR-495-3p hsa-miR-656-3p hsa-miR-517-5p hsa-miR-590-3p hsa-miR-19a-3p hsa-miR-664a-3p hsa-miR-1246
hsa-miR-624-3p hsa-miR-216a-3p hsa-miR-875-3p hsa-miR-490-3p hsa-miR-514b-3p hsa-miR-1283 hsa-miR-574-3p hsa-miR-379-3p hsa-miR-541-3p hsa-miR-573 hsa-miR-2115-3p hsa-miR-744-3p hsa-miR-548l hsa-miR-1179 hsa-miR-421 hsa-miR-3139 hsa-miR-19b-1-5p hsa-miR-15a-3p hsa-miR-892a hsa-miR-519e-3p hsa-miR-4273 hsa-miR-944 hsa-miR-425-3p hsa-miR-519a-3p hsa-miR-3182
hsa-miR-205-3p hsa-miR-1287-5p hsa-miR-548c-3p hsa-miR-613 hsa-miR-301b-3p hsa-miR-369-3p hsa-miR-1298-5p hsa-miR-3074-3p hsa-miR-633 hsa-miR-152-3p hsa-miR-138-2-3p hsa-miR-498-5p hsa-miR-412-3p hsa-miR-519c-3p hsa-miR-548m hsa-miR-519b-3p hsa-miR-505-3p hsa-miR-302a-3p hsa-miR-101-3p hsa-miR-522-3p hsa-miR-181d-5p hsa-miR-132-3p hsa-miR-3065-3p hsa-miR-4325 hsa-miR-654-3p
hsa-miR-514a-3p hsa-miR-206 hsa-miR-888-3p hsa-miR-148a-3p hsa-miR-592 hsa-miR-145-3p hsa-miR-1269a hsa-miR-7-2-3p hsa-miR-4318 hsa-miR-4262 hsa-miR-124-3p hsa-miR-3166 hsa-miR-186-3p hsa-miR-509-3p hsa-miR-556-3p hsa-miR-513b-5p hsa-miR-367-3p hsa-miR-576-3p hsa-miR-1229-3p hsa-miR-424-3p hsa-miR-6838-5p hsa-miR-1-3p hsa-miR-130b-3p hsa-miR-27b-3p hsa-miR-665
hsa-miR-548v hsa-miR-3152-3p hsa-miR-373-3p hsa-miR-4291 hsa-miR-4277 hsa-miR-181a-3p hsa-miR-103a-2-5p hsa-miR-608 hsa-miR-548b-3p hsa-miR-5688 hsa-miR-4311 hsa-miR-3173-3p hsa-miR-28-3p hsa-miR-195-3p hsa-miR-3120-3p hsa-miR-708-3p hsa-miR-551b-3p hsa-miR-181c-3p hsa-miR-876-3p hsa-miR-497-3p hsa-miR-16-2-3p hsa-miR-1264 hsa-miR-219a-2-3p hsa-miR-3681-3p hsa-miR-890
hsa-miR-148b-3p hsa-miR-34b-3p hsa-miR-34a-3p hsa-miR-3666 hsa-miR-4270 hsa-miR-3148 hsa-miR-363-3p hsa-miR-27a-3p hsa-miR-889-3p hsa-miR-181b-5p hsa-miR-187-3p hsa-miR-335-3p hsa-miR-602 hsa-miR-298 hsa-miR-136-3p hsa-miR-200a-3p hsa-miR-586 hsa-miR-3157-5p hsa-miR-1299 hsa-miR-29b-2-5p hsa-miR-606 hsa-miR-548k hsa-miR-301a-3p hsa-miR-500a-3p hsa-miR-23a-3p
hsa-miR-648 hsa-miR-454-3p hsa-miR-935 hsa-miR-515-3p hsa-miR-1278 hsa-miR-19b-2-5p hsa-miR-374a-3p hsa-miR-297 hsa-miR-3146 hsa-miR-499a-3p hsa-miR-144-3p hsa-miR-130a-3p hsa-miR-1324 hsa-miR-32-3p hsa-miR-1197 hsa-miR-380-3p hsa-miR-509-3-5p hsa-miR-153-3p hsa-miR-381-3p hsa-miR-589-3p hsa-miR-7-1-3p hsa-miR-548t-5p hsa-miR-3165 hsa-miR-4266 hsa-miR-543
hsa-miR-217-5p hsa-miR-4310 hsa-miR-489-3p hsa-miR-562 hsa-miR-1267 hsa-miR-200c-3p hsa-miR-512-3p hsa-miR-214-3p hsa-miR-361-3p hsa-miR-128-3p hsa-miR-3168 hsa-miR-524-3p hsa-miR-222-3p hsa-miR-6807-3p
